Disease: retinal vasculopathy with cerebral leukodystrophy
Species: Drosophila melanogaster
Database: Alliance of Genome Resources disease annotations
Description: A vascular disease characterized by adult onset of microvascular endotheliopathy resulting in central nervous system degeneration with progressive loss of vision, stroke, motor impairment, and cognitive decline that has material basis in heterozygous mutation in TREX1 on chromosome 3p21.31.
Identifier: DOID:0111567
Synonyms: CRV; hereditary cerebroretinal vasculopathy; retinal vasculopathy and cerebral leukoencephalopathy; retinal vasculopathy with cerebral leukoencephalopathy and systemic manifestations; RVCL; RVCL-S
Parent terms: is a autosomal dominant disease; is a vascular disease; is a retinal disease; is a Hereditary Central Nervous System Demyelinating Diseases
Evidence codes: IEA electronic annotation

Associated genes (1):
- CG3165 (uncharacterized protein): implicated via orthology, IEA based on TREX1 (Hsa)
